# ATF3

Organism: Mus musculus
Source: Enrichr library JASPAR PWM Mouse 2025
Set type: genes with a predicted binding motif of a transcription factor near the promoter
Resource: https://jaspar.elixir.no/

Genes (2000):
Cela1, SLCO1A2, Agtpbp1, Hsbp1l1, Ighmbp2, Rbm19, Dmd, Cp, Ift22, Dnaja3, SMIM47, Hrct1, KRTAP4-12, Tmem177, Dcdc2b, Cd84, ZNF839, Plin2, Adcy10, Emp3, Ppbp, Rnf25, Spata32, Pdia6, Or8d2,
Klhl18, OR2T5, Cenpi, Serpinb6a, SFTPA2, Lnp1, Exoc3, Osbpl2, Mthfr, Lamc2, Potefam1, Kcne4, Adcy4, Cep164, Sephs2, SULT1C4, Max, Usp7, Prkar1a, Vwa5a, Fcmr, Trim43b, Capns1, Cryba2, Mcub,
Rdh16, Cd48, Mmp13, Or52e5, Acrbp, Lrrc26, Nub1, Creb3l4, Mrc2, Gtsf1l, Rnf182, Eci1, Neurog3, Rerg, Ccdc17, Prdx4, Cybc1, Oas1b, Or52n4, Myh15, Itih1, Slc35e4, Trf, F3, Apol6, Tmem52b,
Sack1g, Atp6v1d, Cdsn, Lipm, Drc11l, Spata17, Rpl14, Cox4i2, Cops4, Hopx, RFPL4AL1, Ms4a15, Or10g9, Esd, Mocs2, VN1R4, Unc93a, Mipep, Mknk2, Or2d2, Nfkbie, Fam174c, FPGT-TNNI3K, Krtap5-2, Tdrp,
Ankle2, Sertad2, Klhl31, Cox7a1, Eef2, Zfp407, Nrdc, Kmt5a, Cd164l2, Cdc7, Ddc, Ms4a12, Zscan21, Agbl3, Rora, Or5au1, Ube2z, Trmt2a, Kmt5c, Cnot6l, Plekhb2, Tacstd2, Cd93, Ftsj1, Adgra1,
Kifc1, SLCO6A1, Pglyrp3, Dclre1b, Dus4l, Angptl7, Myadm, Pnpt1, Plscr3, Grhl3, TRIM6-TRIM34, Parm1, Hebp2, TAS2R13, Etfbkmt, Tm4sf19, Snapc2, Oxsm, Tac1, Gaa, Park7, S100a14, Wbp1l, Aspg, Klhl30,
Vim, Cabin1, Cpne6, Bcl2l15, Ptrhd1, Pld3, Satl1, Aurkaip1, Nectin3, Cpa4, Stk32c, Lelp1, Ak2, Ssu72, Hsd3b1, CIST1, Or51s1, Or10a2, Ucma, Fcer2a, Yipf6, Htr5a, Cd209a, Fdft1, Dlk2,
Procr, Mgst2, Ptcd3, Mocos, Slfnl1, Nipal1, Slc28a2, Spink13, Trim69, OR2AK2, Sil1, Ankrd55, Thoc2, Chi3l1, Ankrd22, Uxt, Afg2b, Rin1, Slc31a1, ZNF561, Slc22a13, Plekho2, Dcaf12l2, Srek1ip1, Havcr2,
Ccl27a, Tatdn1, Or5m11, Havcr1, Eif2s1, Sec14l3, Dnah12, Kmt5b, Trim7, Or8u3, Acot1, Tmem267, Alyref, Rom1, Arhgap32, Crabp2, Dmap1, Pam16, Endou, OR5K4, Duoxa1, Oip5, Nanos2, Pikfyve, Wnt1,
Or6b3, Cadm3, Pcdhb16, SERPINA3, Gstp1, Or51g1, C3, Clec2d, Eml2, Epb42, Fsd2, Atp6v1b1, Trem1, Or10ad1, Cela3a, Or9i1, Odr4, Fanci, Edil3, Slc6a20b, Psmd9, Ubxn8, Fxyd2, Kif9, Sgsm3,
Stpg3, Sirpb1a, Rfx3, Dennd2a, Rnf19a, Enthd1, Serpinb5, Cwf19l2, Akap3, Spam1, Mettl6, Dhrs2, Dnmt3l, Dglucy, Odam, ZNF780A, Csta1, Bmpr1b, Mpp3, Lzts3, Fam111a, Impg2, Foxr2, Tmem106a, Retsat,
Wipi2, Egfl7, Clec12a, Gpnmb, Nnt, Tmppe, Nav2, Slc25a19, Azin2, OR5AC2, Tgif2, Gan, ZG16B, Ephx2, Tbpl1, Mmab, Hsf2, Csnk2a2, Slc20a2, Or5i1, Trhr, Clec2l, Efna1, Agbl2, Plet1,
Uri1, Cep85, Ccdc28b, Cks1b, Hcfc1r1, Tmem221, Rps15a, Npvf, Ccdc90b, Faf2, Selenow, SPIN2B, Mrpl21, Pomp, Fbxo17, ISOC2, Chac1, Tagap, OR4X2, Csnk2a2ip, Vgll2, Tom1l1, Tlcd4, Nupr1, Crem,
Bcl2a1a, Greb1, F5, Gpr161, Krtap3-3, Pkmyt1, Rnf207, Fuca2, Ugt1a6a, Ehhadh, Mageb18, Rnls, Fam174b, Msantd5, Clasp1, Pole4, CDY2A, Nhsl3, DYNLT2, Galnt18, Slc7a8, Cep162, Smim19, Akap17a, Sgpp2,
Tmc8, Pou6f2, RNF113A, Prdm10, Gdpd4, Fam3d, Psmb6, Or1r1, TCP10L, Ptger1, Sgk3, Pla2g6, Pth1r, Adgrb1, Zfp775, CES2, Septin14, H2ap, Il22ra1, Uts2b, Acaa1a, Morc1, Bpifb3, Gzmm, Ms4a14,
Serpine2, Tsnax, ZNF510, Ttc21a, Rbm15, Clcf1, Aktip, Serpinb12, Scyl2, Tns2, Il17f, Heyl, Gimap5, Otor, Usp29, Hook3, Myo6, Trmu, Gfra4, Usp48, HLA-DMB, Tgfbr2, Glb1, Pkd1, F11r,
H2bc13, Ubtfl1, Abcb5, Scn4a, Or6s1, Tnr, Xpnpep2, Pfkp, Tor4a, ZNF429, Ereg, Kcnab3, Prss55, Fastk, SERPINB1, Pskh1, Insl6, CYP3A5, Commd4, Faap24, POLR2J3, Spaca9, Fsd1l, Cd300lf, Rap1gap2,
Mbtps1, Drc10, Siglecl1, Or5d18, Pgcka1, Tcaf2, Fam120a, Or8b8, Magel2, Rab42, Fcrl1, Nip7, Bphl, Cwc22, Pld4, CLDN34, CCL4L2, Angptl1, A2m, Clec1a, Luc7l3, Tpr, Eif1, Irf5, Cntfr,
Hnf1a, Dhrs7, Ufm1, Ccr3, Mctp2, Dpp10, Tmf1, OR7E24, Irak1, OR8G3, Or6c75, Scaf1, Rbm5, Acbd6, Plekhg5, Dthd1, Bloc1s6, Snrpc, Tmem116, Hook2, Traf7, Gas7, Wbp2, Lmbr1, Ptf1a,
Shank2, Kcnk18, Ndufs3, Trp53inp1, H4C15, ZNF721, Golt1a, Galr3, Ppp1cb, Ccdc142, Rad21l, Brix1, Tbc1d24, Adam20, Slc30a6, Khnyn, Rnaseh1, Dchs1, Or5al1, KRTAP4-5, Or4c12, Ehf, C1qtnf7, Tex19.1, Cul4b,
Pde1c, Atf4, Morc4, Dusp13a, Hsd17b14, Madcam1, Il36a, Ift52, Ormdl2, Polr1a, Prkcg, Psd3, Edem2, Prima1, Nr3c1, Kdm4a, Or4d2, Rnf183, Rcan1, Pvr, S100a9, Pdzd2, Rbm17, Dsc3, Pip5kl1,
ZNF233, Fkbp6, Scg2, Ncapg2, Akr1b10, Abcb9, Mcemp1, Lcn9, Sgip1, Or5m8, PRR23B, Rps6kb2, Zfp212, Nxpe3, Eif1ax, Mccc1, Spata45, Ubl3, Vcam1, Or5b3, Hhipl2, S100z, Urad, Gsdmc, Cmklr2,
Gpr87, Bbof1, Bcl10, Nars1, St6galnac6, FCGR2C, Slc7a1, Ndufaf8, Prss2, Stpg4, Tpsb2, Or51f1, Pcsk6, Plppr2, Hephl1, Aqr, Cyb561, Depp1, Csf3, Plekhb1, Cox20, KRT6C, Samsn1, Chrng, Wdr25,
Mei1, Tbc1d9b, Eri3, Lipt1, Klk6, Fam167a, Aarsd1, Oas3, Ttpal, Or2l13, Mrps7, Eml3, Echdc3, Cdc26, Ercc6l, Or8d1, Agxt, Pdlim2, Pla2g5, Prss58, Chst15, Slc1a7, Flot2, Nup98, Polr1e,
Nim1k, Trim28, Tpcn1, Ngdn, Dsg2, Il6, SPINK9, Slc41a3, Armc2, Smox, Plin3, Tgfb3, Ano1, Tex46, Cyth4, Slc4a9, Plppr3, Thoc6, Gml, Tdrd7, FAM9B, Crisp3, Cabcoco1, Gabarapl2, Gjb1,
Nrp1, OR14A2, Timm10, Per2, Mpc1l, Msrb1, Bcl7b, Xkr8, Actr10, Orm2, Dspp, Ahnak, Mtch1, Phf24, Fgf13, Irf3, Pcmtd2, Zbtb39, Dusp28, Ano8, Pax1, Ism2, Atl3, Btk, Rtn3,
Rab17, Kat5, Nsfl1c, Xpo6, Or3a1, Txlnb, Crebl2, Usp47, Aacs, Prpf4, Plp2, Kcnj1, Ddi1, Banf2, Dct, Slc7a10, ERVFRD-1, Slc25a17, Klk12, G6pc1, Sumf2, Hmox2, TNFRSF10D, Ppp1r10, Odad3,
Abcf3, Spata31h1, Smim23, OR2AJ1, Gzmb, Fndc11, Hint1, Rmc1, Lrtm2, Ap1m2, Irf7, Hipk4, Ghrhr, Dot1l, Myh1, LOC107987479, Sucla2, Bco2, Krt80, Cpxm2, Pdcd6, Ube2v2, Nckap1, En2, OR10AG1,
Gpatch2l, Shq1, Gsr, Ewsr1, Or4f17, Chordc1, Entpd5, Tbk1, Noazfp, Senp7, Dnah2, Prss27, Psmc6, Zan, Tnni3, Ccl2, Mcur1, Psma7, Pias1, Slc39a10, Rtn4, Fkbp15, Taar1, Or2a14, Or6k2,
Litafd, Cxcr1, Smco4, Nps, Yipf1, Cdh15, Psma1, Ociad2, Ptprh, OR56B4, Nms, Pter, Xcr1, Nlrp2, SLC60A2, Clca1, Unc45b, Pofut2, Tpd52, Pik3r4, Dynlt2b, Ostn, Raet1e, Sack1h, Nucks1,
Cubn, S100a4, Fbxo43, Syf2, Fxyd4, Cdh9, Efr3a, Rit2, Samd8, Alg2, Nhlrc1, Adh7, Nlrp1a, Or10g3, Ehd2, Tnfsf13b, Snx11, Flg, Fbxl2, Ndufb9, Rhobtb1, Sh3rf1, CYP4F8, Ccdc160, Zdhhc6,
OR5H15, Taf15, Plpp6, Muc20, Cd300lb, Dmtf1, OR4X1, Cuedc2, H1f8, Pappa2, CLEC4C, Wdcp, Slit3, Tnfrsf8, PPP1R2B, CYP4F2, Metap1, Ak8, Nlrp4e, Polr3d, Apobec2, Zfp771, Slc17a3, Gprc6a, Cpb1,
Agfg1, Miip, Slc13a3, Cfap92, Iws1, Sult2a1, Prpf18, Dpep2, Plekhg4, OR4C16, Ccl28, Or51a7, Gfpt2, Gata4, Paxx, Cd244a, Apobr, Uba3, Crym, Rps20, Mrpl30, Fam3b, Rps14, Slc12a5, Gak,
Atp8b3, CYP2A7, Krt33a, Hsd17b11, Cplane2, Zfyve21, Myl6b, Nucb1, Gpr15lg, Gpx3, Serpinb9, Bpnt1, Asprv1, Fcrlb, P2ry14, Rpl36al, Prss54, Fgb, Tex13d, Anxa10, Prdx5, Clec10a, Aadacl4, Mlxipl, REG1B,
Bpifc, Pstk, Zc3h8, Lama2, Kcnk1, Ctnnd2, Fcgrt, Sectm1b, Tex11, Fam186a, Acsm1, Dab2, Kng1, Nlrp10, Rag2, Disp2, Ly6l, Ccn3, Hook1, Sirt6, Sox9, Smim32, Txnrd1, Hapln2, Plk4,
Pank3, Echdc2, Grpel2, Usp39, Upp1, Smim20, Msmb, Plin1, Cpsf3, Poc1a, Rgs20, P4ha3, Dido1, SERPINA1, Btbd10, Fam187b, OR10K1, Hydin, Spint4, Ltf, Palld, OR1F1, Myo7a, ZNF845, Minpp1,
Muc16, Myc, LOC112694756, Gramd4, Nmnat3, Morn3, Safb, C5ar1, Defa6, OR14C36, Cimap1a, DEFB105B, Kbtbd4, Hnmt, Efcab7, Trim38, Hgd, Clec1b, Pcp2, SSX4B, Nfatc2, Dkkl1, Or11h7, Prps1l1, Colec12,
Cryba4, Fblim1, Ezh1, Sftpd, Rbp1, Or9k2, Bmp10, Sostdc1, Mtln, Tmem260, DNAH7, Zmiz1, Arid4a, Fignl1, Cnot7, Wdr38, Zc3h12a, Magohb, Hc, Ist1, Klhl5, Amph, Mical3, Inhca, Hrk,
Tnfaip6, Zbtb12, Ndor1, Fgl1, Arsk, Or5d3, Or4d10, Gpr19, Des, Utp6, Tmem175, Slc5a9, Crispld1, Cdk14, FAM25G, Acvr2b, Shisa2, Klk10, Tppp2, Zfp382, Sst, Stk40, Kcnj15, Pik3c2b, Utp11,
Ppip5k1, Sdc2, Mvk, Gabra6, Tmprss5, Psmc3ip, Pbld1, OR51C1, Rrad, Adam29, Cdk19, TAAR8, Nanos1, KRTAP13-3, Acox3, Plcb2, Rab22a, Cpsf6, Cntn6, Ercc1, Gba1, Mrps18b, Or5m9, Il17re, Plagl1,
Ap3m1, Lrrc51, Nelfe, Lctl, Triml1, Aar2, Klhl15, Hmga1, Mrgprx1, Rhbg, Spryd7, OR4C6, Cdca7l, Tmem125, Bhmt2, Noxa1, Kctd11, Shcbp1l, Bpifa1, Crygs, Zswim4, Mttp, Gucy2f, Pcdha4, Kitl,
Cntf, Actr1b, Trim32, Kcne1, Pcdhb1, Dennd1b, L1cam, Cped1, Slc25a46, Klhdc8a, Plvap, Strc, Scpppq1, Glyatl3, Tmem270, Lpar2, Mtx3, Kynu, Aldob, Rhoj, Sema4c, Dnajc2, Klc3, Gne, VN1R5,
Art4, Lztr1, Araf, Or8k1, Fa2h, Rarg, Ap5b1, Dhx34, Tbx2, OR4C45, Mtcl3, Gdnf, H2al3, Uqcc1, Lactb2, Rnaseh2b, Ifit3, Zc3h12d, Denr, Arsj, Il9, Piwil1, Ess2, Pvalb, Pcolce2,
Or6k6, Prokr2, Morf4l1, Ifnar2, Safb2, Klhl40, Tor1aip2, Prkx, Csnk1a1, OR11L1, Gxylt1, Gtpbp2, DEFB132, Scnn1g, OR52I1, Il13, Pnrc1, KRTAP10-11, Or2ag2, Or10q1, Lmo3, Tmeff2, Cd320, Il1a, Pcgf3,
Ctc1, Atg9b, Npr2, Tcf7l2, Dnah9, Krtap11-1, Sbsn, Klrg1, Nup62, Zfp526, Pkd1l2, Or51b6, Stard10, Fzr1, Alpk1, Hus1, Hpcal4, Tirap, D130043K22Rik, Gpr3, RBMY1D, Bdkrb1, Wdtc1, Kat2b, Nhlh2,
Enpp7, Tdrkh, Krtap29-1, Zfp385c, Ascl3, Gemin8, Tmbim1, Gm14569, Ccdc175, Slc36a4, Erich4, Rpgr, Palm, Ccdc201, Kics2, Lypd3, Srgap2, OR7G3, Fbp1, Rpl22, Tmem210, Gsx2, Ido2, Tas2r146-ps1, Zpbp2,
Pcdhga3, Mdn1, Ube2e3, Crisp2, Tubb4a, Ovgp1, Liat1, Tnfrsf12a, Idi2, Rab33b, Irag2, Cd209b, Ear3, Sft2d1, Dcaf8, Angel1, Clstn1, Mmp19, Thg1l, Pigu, Pdhx, Triqk, Arhgap22, Spata4, Ndfip1,
Ltbp3, Mrps34, Pex26, Sh3gl2, OR4A16, Nol6, Jsrp1, Sfta2, Alox5ap, Tmc6, Ranbp1, Slc35f6, Sync, Sap18, Dnajc25, Gkn1, Hs6st2, CTAGE9, Bbs7, Ap3b2, Spink7, Nhej1, Cspg5, Lrriq4, Lrriq1,
B3galt4, Wtap, Sypl1, Slc2a7, Fmo1, Flvcr1, Oxct2a, OR5W2, Tnfsf4, Il13ra2, Slc20a1, Ttc39c, Def6, Ttc5, Slmap, Tmem132b, OR52E6, Get3, Dnajb12, Hacl2, Trim15, Ifna7, Ang, Snrpa1, Mgst3,
Sri, Cops3, Get1, Cd69, MS4A6A, Aars1, Ly6g6f, Snrk, Tuba4a, Spata19, Qrsl1, Cyb5r2, Spag9, Slc22a12, Pkm, OR7A17, Ttc36, Ntan1, Agmo, Senp2, Atp11c, Cox7b2, Gbp2, Bbs12, Pcdhb4,
Vapa, Zbed3, Fggy, Gclc, OR7D4, Dsg1a, Gorasp1, Gpm6b, Prss53, Mmp12, Ifi35, Rasip1, Apoc4, Iqsec2, Cdhr5, Gpr153, Mab21l4, Id2, Mcoln3, Sptssb, EOLA2, Ppp1r8, Stmn4, Prkar1b, Rims3,
Ky, Nudt11, Bdp1, Arhgef10l, Ifit1bl2, Or52r1, Gpam, Ppy, Tafa2, Antkmt, Nutf2, Tsr2, Scml4, Ccdc154, Cep89, Cisd1, Ctps2, Iqck, Slc22a6, Il36g, Slc8a1, Agxt2, Ermap, Ngb, Ash2l,
Gnpda1, Xkr9, Nup93, Igfbp2, Trpm1, Plaur, Hal, Psmc2, Ppargc1a, Grb7, Ugt1a7c, Tecpr2, Pik3ip1, Six5, LILRB5, Arhgap1, Tceanc, Tnfsf13, Or10p1, Aplnr, Cirbp, Pcdha3, Dpm3, Dynlt4, Rpl37,
Rhag, Loxl4, Pate1, Fxyd1, Rxfp4, Apool, Nme4, Rassf6, Adgrf4, Klc1, Arb2a, Uggt1, Fgl2, Zbtb38, Ferry3, Lin37, Lonp1, KHDC1L, Micall1, OR2A1, Nicn1, Ttf2, Mrm1, Ano7, Prnp,
Prdx1, Lyrm7, Ptpmt1, Acd, Il6ra, Ces4a, Ptpn23, Kctd16, Ankrd33, Umps, Fscb, Abcb8, Tmem33, Plin4, Ramac, TAS2R14, Cpxm1, Gabrr1, Foxa1, Chst13, Or11h4, Tcf7, Pgap2, Sirt4, Sim1,
Cldn10, Cideb, Cyba, Psors1c2, Antxrl, Lrit1, Capn8, Nostrin, Rsu1, Senp1, Pwwp3b, Dus3l, KRTAP13-2, Thap3, Tbc1d15, Tmem156, Irgc, Gabrp, Gpr65, Wdr31, Hamp, Prl, DEFB4B, Gpr39, Tinagl1,
UGT1A3, Cytl1, Nsmce4a, Cd19, Acsl5, Zfp260, Selenos, Hsph1, Commd9, Prkab1, Smim40, Gpcpd1, Rpl5, Slc31a2, Frmpd4, Alas1, OR51T1, Slc48a1, Wdr49, Mmp25, Dpep1, Capn13, Rpl22l1, Tsks, Ndufa2,
Alkbh6, Klrc1, Gcsam, Tmem79, Hprt1, Afap1l2, Sgms2, Or4k1, Myom3, Tlr7, Mpp4, Heph, Elmod3, Rasl10b, Dcun1d4, Plscr1, Ifnk, Coq5, Tmem235, Ap1g1, Ppp4r3c1, Ten1, Skic2, Scn11a, Gorab,
Or51e2, Lce1m, Tmem167, PRAMEF7, Rbm48, Ifi211, Anp32e, Il36b, Gprc5d, Klhl20, ATP5MGL, Gal3st3, Ppp2r2b, Ddr2, Tulp4, Dctd, Hmx3, Plekhg3, Ciroz, Akt2, KRTAP4-3, Ddx56, Lyplal1, ZNF34, Sox7,
Gbp4, Csrnp3, Gps2, TCL1B, Eif4a3, Xirp2, Gabrr2, Shld2, Egfl6, Mmrn2, Armc12, Smim33, OR5P3, Anxa1, Cib4, Etnk1, CCL21, Lrrc74a, Wdr82, Vwa1, Sytl1, Pi4kb, Smim30, Sele, Shroom4,
Slc27a2, Kctd18, Myoz2, OR1A2, Nt5dc3, Zfr2, Pou2af2, Uba2, Zfp239, Jakmip1, Or5k3, Gimap4, OR8H3, Emp1, HLA-DQB2, Nek3, Trappc2l, Zfp516, Csf1r, Lgals3, Vti1a, Med9, Mrpl41, Mrpl11, Slc45a1,
Cdca3, Rag1, Nlrx1, Ccdc27, Tmem39a, SLFN11, Pmch, Csde1, OR7G2, Pmvk, Slc38a1, Corin, Lpin3, Syne3, Arrb2, Arhgap40, Ip6k2, ZNF395, Laptm4a, Rnf8, Calca, Smg5, Vwce, Parva, Spacdr,
Cyth1, SLC22A9, Bltp1, Vps4a, Gadl1, Ahcy, Pkn3, Tpbg, Acbd5, Gca, Asb11, Cxcl3, Spag11a, Scd1, Msln, Intu, Vdac1, OR10H2, Tmem154, Nrde2, Adat3, Gtf2h4, Lpar5, Bpifa2, Ephx3,
Tbc1d10c, Yipf7, Smug1, Fundc2, Gstm1, Diras1, Degs1, Nlrc4, TAS2R10, Bpifb2, Or2y1, H2ac4, Or52n2, Hemk1, Spop, ZNF892, Tmt1a, Entpd4, Nme1, Eaf1, Galnt1, Ripk3, Cnksr1, Cnbd1, Dnmt3b,
Ak1, Emilin2, Trpc5, Popdc3, Mtch2, Or4c15, Or51l1, ZNF724, Prss51, Xaf1, Rfxank, Bicc1, LRRC37A2, Runx1, Nr1i2, Hyal4, Gja1, Cacfd1, Ctxnd1, Ptx3, Or56a3, Pcdh15, Hgh1, Slc68a1, Nox4,
Mpped2, Pitrm1, Cd200r1, Magea10, Nat8, Eif2ak4, Rdh5, Trim5, Mstn, Cela2a, Ssb, Nedd1, Cfap300, LPA, Tmprss6, Lif, Lifr, Fam98a, Gga3, PNMA6F, Eif3j1, ST20-MTHFS, Tmem121, Cinp, Spef2, Txk,
Tm4sf1, Atp5po, Ftmt, Smim9, Hilpda, Ackr5, Tmx2, Npc1, Rps6kl1, Insl5, Syngap1, Blvrb, KIAA0408, Obp2b, Egflam, Rbsn, Rexo2, Cyp26b1, Galns, Cer1, Plpp7, Plcxd2, Mroh9, Glt8d2, Tbcel,
Ercc6, Asic5, Lenep, Tbx22, Ahr, Ncan, Cfap90, Chd6, Lmtk2, Ptprq, Xylt1, Usp32, Nasp, Zfp672, Fbxw20, Cnbp, Dhrs7c, Lrrc9, Gnpnat1, Xrcc3, Ncoa4, Pcnx4, Mtmr14, Casp12, Vill,
Plpp1, Nkrf, Nol12, Fkbpl, Nxf2, Ces1g, Tulp1, Galp, Tnip1, Qrfpr, Osgepl1, Vasn, Pla2g2e, Lsp1, Cxcl10, Tmpo, Oit3, B3gat2, Fbln7, Soat2, Capns2, Xrcc4, Aldh3b2, DEFB113, Nfilz,
Figla, Tmem219, MUC3B, Sumo2, Scnn1b, Scoc, Glp1r, G6pc2, SLC25A52, Caprin2, Sfswap, ZNF688, Aqp8, Ahi1, Ephx1, Pcdhb5, Mrm2, Rnf213, Prkcsh, Gpkow, Gpm6a, DYNLT1, Iqcf1, Cfhr1, OR5P2,
Gnao1, Epb41, Clec4f, Vstm2b, Rcbtb2, Vamp3, Golgb1, Flnc, Asb17, Scimp, Coq8b, Boc, TCP11X1, Hnrnpc, Rlf, St8sia3, Mpeg1, Hspb3, Slc4a1ap, MORC2, Smn1, Or8i2, Gdi1, Telo2, Itgax,
Erlin1, Tmem278, Doc2a, Trpv2, Usp50, Lipk, Cbx1, Snx17, Acsbg2, Npy1r, Sptbn4, Sncg, Fam181a, Adrm1, Smlr1, Wls, Alox5, Frem3, SLFN12L, Pcdha9, Fdcsp, Fut7, Csnk1g3, Acadvl, Slc13a2,
Tepsin, Upb1, Tinf2, Stk36, Wfdc8, Erp27, Akain1, Msr1, Nusap1, Tspan2, Grip2, Gimap8, Plekha5, Srxn1, Ggt6, Pcdhgc5, Skic3, Tmem204, Hspe1, Rassf3, Shoc1, Aoc1, Ppp2r1b, Wdr35, Celf6,
Nt5m, Styxl2, Gramd1a, Ndufab1, Adck1, Ros1, Nfe2, OR8G5, Dnai3, Pabpc4, Rph3al, Snf8, Dapk3, Lrrc27, Capn2, Lgals12, Glipr1, Erich6b, Seh1l, Sp8, Apom, Stat6, Adam12, Calcoco2, Trim46,
Cd207, Galntl5, Il2, Kiss1, Pzp2, Tyr, Hspa13, Cdc5l, Dapp1, Incenp, Galnt14, SLC5A4, Mtif2, Arhgap15, Map3k13, OR5B2, Or52l1, Mfsd12, Fbxo34, Sstr2, Tceal6, NOMO3, Lyg2, Coq3, Or4e1,
Srarp, Or10a3, Dop1b, Ttr, Rnf186, Ptch2, Cdh17, FAM90A19, Ccdc117, Eml1, Or4b1, Mroh2a, Itgbl1, Cyyr1, Tnip2, Slco2b1, Retnlb, Dtd1, Cby3, Cd1d1, Hpgd, Muc13, Cbx5, Retn, Cnot12,
Hexd, Tank, OR5T3, Cfh, CYP4F12, Chia1, Gstm3, Commd6, Hsp90ab1, Clcn4, Iftap, Leprot, Sycp3, Or2h1, Sftpb, Suco, Aloxe3, Entpd2, Lrfn3, Cidec, Cdk15, Ldlrad2, Creb3l3, Apoa2, Itpripl1,
Phgdh, Klk1, Dse, Lsr, Anxa3, Selenop, Ddi2, Apol7a, Lix1l, Sdr42e2, Syt14, Agbl4, NLRP2B, Or8k3, Natd1, OR7G1, Slc4a10, Rpf2, Sh2d1b1, Gimap1, Dmgdh, Rgsl1, Col15a1, Abcb1b, Evc2,
Or5ap2, Agap2, ZNF45, Alg8, Leng8, Evi2b, Nmnat2, Atg4a, Zfp385b, Exoc1, Mepe, Rhoq, Plaat1, Grpel1, Ift88, Clcn6, Sub1, Klrb1, Ermard, Clec7a, Olfm3, Milr1, Cul5, Ric8b, Mmp3,
Tesmin, Eif2b4, Cog6, Msrb3, Hars1, Astl, Ddit3, CLCA4, Bbs5, Ttc1, Or5an1, Trpm2, Abhd16b, Slc67a1, Mocs1, Or4d5, Ncaph, Smim44, Lmo2, Zfp583, Mok, CTAG1B, Rnf5
